# Satb2 (special AT-rich sequence binding protein 2)

Organism: Mus musculus
Source: ChIP-Atlas target genes
Method: ChIP-seq peaks within 1 kb of the transcription start site, averaged over public experiments; at most 1,000 genes are listed

Genes ranked by mean peak score (998):
Asmt, Acin1, 1700123O20Rik, Ski, Tmem80, Deaf1, Zc3h4, Myl4, Cdc27, Oasl1, Etnk1, Tmem229a, Yipf6, Creb1, Vmn2r4, Impa1, Ppp2r5a, Ndufs1, Eef1b2, Aip, Ube2m, U2af2, Dux, Pik3r2, Mta2,
Bclaf1, Eif4g3, Tmem267, Tsen34, Gsk3b, Ttc41, Mark2, Pyroxd1, Zfp268, Extl3, Ifi44l, Csnk1g3, Pigyl, Clcn4, Mboat7, Pou2f1, Crebzf, Ccdc28a, Spata31e2, Erdr1x, Or13d1, Dlgap1, Dimt1, Sspn, Sfi1,
Hjurp, Chchd1, A730008H23Rik, Speer4f1, Arl15, Tcof1, Mal2, Zfp981, Hdac4, Ropn1l, Tmem238, Ercc4, Nutm1, Setd1a, Nrg3, Osbpl9, Zfand4, Tmod2, Fastkd1, Mb, Med25, Elobl, Ppp1r37, Cadps2, Wac,
Rps15, Pdxdc1, Mpv17l, Gm20939, Fbxo4, Fam169b, Ctla2b, Cln3, Ruvbl1, Bfsp1, Rexo4, Tmem70, Slc17a5, Lims2, Gmps, Tada1, Zfp707, Pik3r6, Srsf1, Zfp961, Lin52, Irak1bp1, Slc10a3, Rfxap, Gm44504,
Zfp978, Zfp354c, Stmn3, Kmt2a, Selenot, Fut8, Spag1, Uhmk1, Scin, Grid2, Gm51573, Gm4922, Cops6, Casp8ap2, Arfgef3, Ube2c, Adamts20, Map3k3, Ddx55, Mtpn, Mix23, Oxr1, Gmeb2, Xkr4, Map3k15,
Alyreffm8, Alyreffm7, Alyreffm6, Alyreffm5, Exo5, Dennd6a, Dcaf12l2, Cth, Ccdc138, Srsf10, Ufl1, Osbpl11, Atoh7, Arhgap26, Shisal1, Cecr2, Paxip1, Mtln, Zc3h8, Xpnpep3, St13, Smarca5, Dnaja2, Ralyl, Ptcd3,
Polr1a, Nudt13, Lrrc51, Lgals8, Klf14, Hipk1, Helb, Gm10408, Frrs1l, Adgre4, Abhd12b, Ube2h, Ext1, Ccng2, Mppe1, Map4, Cplane1, Rbfa, Polr3a, Aard, Sprr2a2, Sprr2a1, Neurl1a, Trmt1, Nacc1,
Champ1, Lactb2, Nrg2, Zfp612, Wdr3, Runx1t1, Pacsin2, Ngp, Lrch3, Gucy2e, Alyreffm9, Alyreffm4, Fbxw7, Ctbp1, Caprin2, Caml, Bcr, Scn8a, Rsrc2, Kntc1, Phyh, Tomm22, Rnf170, Polr2b, Noa1,
Hook3, Capn15, Fbxw8, Eif5, Rsl24d1, Ifnar1, Dynlt1f, Dynlt1c, Tbc1d9b, Wdr13, Ttf2, Tmem232, Syt10, Strbp, Rbck1, Nagk, Mbip, Kdm3a, Cyb5r2, Cadm2, Aqp4, Aff2, Fam53c, Usp9x, Gm45521,
Fam78b, Topors, Tbc1d30, Tzmp1, Rtbdn, Prpf40b, Cdv3, Sp110, Vps72, Sppl3, Ttc14, Ssu72, Prss40, C130073F10Rik, Amhr2, Stra6, Pmpca, Kctd13, Entr1, Zfp711, Zdbf2, Ube2v2, Tstd3, Tmppe, Sox30,
Sh2d3c, Satb1, Piwil2, Or56a5, Mid2, Hoxd13, Gpr85, Smim32, Ginm1, Fmr1, Afp, Slc24a3, Scoc, Pdss1, Zfp800, Vat1, Tmco2, Neto2, Zfp791, Rrs1, Mcf2l, Impact, Alox12e, Acte1, Elof1,
Anapc7, Tnpo3, St3gal5, Rpl34, Fbxl18, Elmod2, Tlk2, Sox3, Znrf1, Robo4, Primpol, Nhsl2, Casp3, Tmem91, Sybu, Sirt1, Rpl37a, Or7a42, Nudt5, Mtcp1, Madd, Hexb, Gtf3c3, Gm38999, Gm35549,
Fam91a1, Cyp2a22, Crnkl1, Cmc4, Chic2, Cfap61, Cdc123, Ccnb2, Brcc3, Arap2, Spats2, Rasgef1c, Map7d2, Dnajc21, Spink4, Plaa, P2rx7, Fbxo8, Cep44, Zfp810, Nek8, Btg3, Angel2, Slc35c1, Rps19,
Glrx2, Cwh43, Gtpbp1, Nucleolin, Zfp473, Ypel5, Vrk3, Bdh1, Atl3, Uvrag, Mdc1, Lipo2, Eif4ebp2, C2cd4b, Sdk1, Rspo2, Lman1l, Fam50a, Cyp4b1, Zfp119b, Wdr89, Snx5, Sec31a, Radx, Pappa,
Nfam1, Naf1, Mgme1, Mcm9, Khdc1c, Ifnar2, Hexa, Gm38423, Msantd5f2, Gm11237, Gfpt1, D030056L22Rik, Ctnnd2, Celf2, Ca5b, Becn2, Ammecr1, 4930524B15Rik, Med1, Ezh2, Aif1, Kctd6, Ube2a, Tmem260, Stox2,
Pigf, Ninl, H2-M5, Galnt1, Cript, Lsm6, Hnrnph1, Fam131a, Snx3, Rpl38, Mrap, Arl4d, Trank1, Tprn, Foxj3, Cdc23, Zfp346, Sox11, Slc30a1, Lrrn2, Esco1, Ciz1, Osgin2, Clasp2, 4933428G20Rik,
Noazfp, Supt7l, St8sia6, Sos2, Slc4a1ap, Rmc1, Rictor, Rbm46, Pole4, Nin, Nfix, Mrps35, Lonrf3, Kat2b, Iqcf4, Htr7, Gpatch4, Gnpat, Fbxo38, Esp24, Eif3c, Dock9, Ctse, Chmp3, Ccnyl1,
B3galt1, Aspscr1, Agrn, Fsaf1, Top1, Smim14, Crtap, Coro1c, Atp5mg, Abraxas1, Utp14b, Mrps10, Ankrd54, Acsl3, Vapb, Pex2, Nop53, H3c10, Gltp, Osbp, Oip5, Nusap1, Nexmif, Psma3, Myo18a,
Lta, Gnb1, Fbxl19, Tacr3, Senp3, Bend4, Zscan25, Faf1, Smco1, Rnf208, Nodal, Dvl1, Dtx2, Ccdc85c, Ripor3, Ppm1a, Lpar5, Eif2ak3, Zfp991, Vmn1r7, Tmem177, Syn2, Rras2, Pik3c2g, Phax,
Pcnx4, Nxt2, Nr2f2, Nqo1, Ndst1, Mrps22, Mark1, Ildr2, Hccs, Gm15246, Gjb1, Gabrb2, Fem1c, F9, Cxcl11, Cdipt, Bdp1, Atp9a, Anks1b, Ankrd66, Aldh7a1, Adh6a, Smim48, Tbc1d25, Pnpla7,
Brat1, Arhgdig, Zan, Tmco1, Slc35e3, Ghdc, Acox3, Smad1, Oser1, Fam216a, Cnot7, Ankrd6, Bltp2, Ints2, Gpr27, Faf2, Dmrtb1, Arpc3, Vps35, Tesk1, Tacr2, Siah1a, Prps1l3, Orc6, Mipol1,
Irak1, Grb10, Vps29, Taco1, Slc43a3, Rad9b, Gdpd5, Eya2, Dmc1, Commd3, Dpy30, Wdr53, Tbc1d9, Hoxa2, Fbxo45, Eif4a3l1, Zfp936, Zfp820, Zfp112, Xcr1, Usp24, Tmem108, Stag3, Sgcz, Rpp25l,
Pcyt1a, Or2i1, Or6z1, Nfyb, Myadm, Msto1, Mat2b, Lypla1, Gpc2, Rnf228, Gemin2, Fxr2, Frmd4b, Fmo2, Fhl1, Dtwd2, Defb39, Cobl, Card6, Arl13a, Aqp9, Uimc1, Uggt2, Tent4a, Tcf24,
Nkd1, Lnpk, Kdm4c, Fnip2, Fam169a, Edc3, Dohh, Asb2, Zhx3, Tle5, Syap1, Rhobtb1, A930033H14Rik, Zfp996, Smco2, Fcf1, Cnep1r1, Arel1, Yipf4, Slc4a1, Nadk2, Cmtm6, Cdk8, Bckdk, Vps54,
Tmem63c, Stk38, Smarca4, Entrep1, Dgka, Clgn, Chil5, Avl9, Tmem65, Timm8a1, Tbc1d10c, Manba, Lonrf1, Tbrg4, Pkn1, Lig3, Kif1b, Inka1, Spink2, Ptp4a2, Nr5a1, Naxe, N4bp2l2, Hcrt, Zrsr2-ps1,
Zfp57, Usp51, Bltp3b, Trps1, Taf1d, Srsf12, Rnf187, Pum2, Prkd3, Pramel31, Plppr5, Phf21a, Phactr2, Nrf1, Rmp64, Nek4, Lrrn1, Krtap9-3, Inafm2, Hmox2, H2bc1, H2ac1, Gxylt2, Krtap4-21, Krtap4-20,
Gm11236, Fgl1, Fancc, Fam187b, Epm2a, Cyp2j8, Cspg4b, Cnksr2, Ccr3, Ccdc6, Bex1, Arhgap32, Ankrd12, Bkgd, Slc25a3, Pitpna, Nkx2-4, Majin, L3mbtl2, Spcs1, Smg5, Glt8d1, Gdf11, Csrnp1, Gimap3,
Foxh1, Cfap298, Cdx1, Stk11ip, Rrp1b, Prpf19, Pced1b, Myh14, Amigo2, Adcy2, Zdhhc2, Yaf2, Rplp0, Rbm42, Phkb, Nup50, Itfg1, Fnbp4, Znrf2, Rac1, Pabpc1l2a, Gnas, Gipc1, 1700003F12Rik, Sec31b,
Rex2, Ppm1e, Pcnt, Npl, Nos1ap, Gm8138, Znhit3, Snta1, Lalba, Hecw2, Gm21083, Foxa1, Eif2b5, Commd1, Zfp982, Smc6, Slc12a2, Rpl24, Rcor1, Rbms2, Pianp, Gen1, Fignl2, Cfl1, Bicral,
Ythdf1, Ybx3, Ubqln1, Trim59, Stk39, Smu1, Slain1, Shmt1, Selenop, Sec61a2, Raly, Rab12, Pus3, Ptpn12, Ptp4a3, Pparg, Ankrd68, Polr3b, Pex12, Pdss2, Pcnx1, Or55b4, Ogn, Nt5c2, Myo6,
Mtm1, Med9, Mcoln2, Klf3, Ifitm7, Tex51, Gatad2a, Galnt3, Garin1a, Eeig2, Dpy19l1, Dhx32, Ddx25, Csdc2, Cdk2ap1, Cd300lf, Bmerb1, Bex2, Arglu1, Agfg1, Adh4, Abcc6, Abcc2, Scart2, Zcchc10,
Vangl1, Tssk3, Tmem237, Tcfl5, Nob1, Med14, Lgr4, Itpa, Fpgs, Fam229a, Dmrtc2, Cnpy2, Rngtt, Dnaaf4, Csf1, Syngr1, Suz12, Phf24, Gatad2b, B4galt5, Acad12, Taf9, Syf2, Sema3f, Ralgps2,
Rad17, Krt26, Ccne2, Ak6, 1700067K01Rik, Zfp637, Usp27x, Tars1, Pop5, Nck2, Usp10, Six3, Pik3cb, Parvg, Paip2b, Larp4, Ctnnd1, Cluh, Btbd18, Zfp318, Sds, Med24, Lifr, Ccdc170, Ubl5,
Pigl, Ncor1, Mmaa, Lpgat1, Fbxl12, Dscam, Adgrl1, Zbtb7c, Xk, Vmn1r86, Vbp1, Twist1, Trim13, Trap1a, Tmem39a, Tesk2, Tcf4, Sugct, Snph, Sms, Slc22a8, Sema6d, Rrp15, Rnf145, Reps1,
Rab22a, Ppm1d, Ppm1b, Phc2, Pdcd1lg2, Or1p1c, Nfkb1, Nfia, Nbea, Mplkip, Mif, Mgat4a, Mfsd6, Maml1, Magi3, Kiss1, Kifbp, Kat6a, Hapstr2, Foxp1, Fkbp5, Fgf13, Fam185a, Ephx4, Duxbl1,
Dst, Dipk2a, Dhrs11, Cyp2b10, Cyld, Cul3, Cts8, Ctnnbip1, Coq3, Chpt1, Chn1, Celf4, Cdk16, Cdc73, Cdc42bpa, Ccdc146, Gm57858, Ca13, Cacna1c, Bend6, Ankrd50, Aig1, Adgrb3, Gltd3, Tmem51,
Rmdn2, Phf2, Hoxd8, Gm8127, Flvcr2, Armc9, 2610042L04Rik, Zfp984, Tns3, Fmo4, Sack1f, Cdk12, Adarb1, Mknk2, Kdm1a, Kctd2, Gm9222, Fez1, Clk1, Atp5pd, Zscan2, Znhit6, Tgfbrap1, Rnf150, Map7,
Inpp4b, Grb2, Fgfr4, Cracdl, Tial1, Spry1, Slc6a4, Rnf19b, Myl9, Ica1l, Gna11, Eif1ad7, Drosha, BC004004, 6030458C11Rik, Spen, Rnf125, Prok2, Nf1, Ino80, Gtf2f1, Golph3, Fam117b, Cdh4, Bicd1,
Asf1b, Actr2, Vps36, Slc9a5, Otud4, Mib1, Folr2, Dio3, Cyp2j13, Ccar1, Arid2, Xkr6, Wwtr1, Tnfrsf11a, Taf1, Spata1, Sox2, Snrnp200, Smg7, Slco2b1, Slc36a4, Siah1b, Serpina12, Samhd1, Ryk,
Rpl34-ps1, Rida, Rev1, Reep3, Rapgef5, Ptp4a1, Ptchd1, Pop1, Plekha3, Pja2, Pcdh19, Or5b119, Nrip1, Nek6, Mtrf1, Mtmr7, Mrap2, Lancl1, Kcnh1, Kbtbd8, Ift88, Hfm1, Heca
